Organism: Gallus gallus
Source: Gene Ontology annotations
Aspect: biological process
Evidence codes: IEA electronic annotation

Genes annotated directly (1):
- IRF4 (interferon regulatory factor 4): involved in, IEA

GO term: T-helper 17 cell lineage commitment
The process in which a CD4-positive, alpha-beta T cell becomes committed to becoming a T-helper 17 cell, a CD4-positive, alpha-beta T cell with the phenotype RORgamma-t-positive that produces IL-17.
Identifier: GO:0072540
Synonyms: T-helper 17 cell fate commitment; Th17 cell lineage commitment; Th17 fate commitment
Parent terms: is a T-helper cell lineage commitment; part of T-helper 17 cell differentiation
